microRNA set: vitamin B6 metabolic process
Species: Homo sapiens
Database: miEAA, miRPathDB GO Biological process mature

microRNAs (2):
hsa-miR-516a-3p, hsa-miR-18a-5p
